tongue intrinsic muscle
Mus musculus, Alliance of Genome Resources curated wild-type expression

Identifier: EMAPA:18280
Parent terms: part of tongue muscle
Child terms with annotated genes: tongue intrinsic muscle transverse component (6); tongue intrinsic muscle vertical component (5)
Aspect: anatomical structure

Genes expressed here (33):
- Amer1 (APC membrane recruitment 1): (TS23, RNA in situ) PMID:20503382; (TS22, RNA in situ) PMID:20503382
- Cdh1 (cadherin 1): (TS23, RNA in situ) PMID:21267068
- Chrng (cholinergic receptor, nicotinic, gamma polypeptide): (TS23, RNA in situ) PMID:21267068
- Cryab (crystallin, alpha B): (TS21, RNA in situ) PMID:8989522
- Des (desmin): (TS22, immunohistochemistry) PMID:11836782; (TS24, immunohistochemistry) PMID:11836782
- Dlk1 (delta like non-canonical Notch ligand 1): (TS24, RNA in situ) PMID:30888503
- Dll1 (delta like canonical Notch ligand 1): (TS23, RNA in situ) PMID:21267068
- Dnajb5 (DnaJ heat shock protein family (Hsp40) member B5): (TS23, RNA in situ) PMID:21267068
- Dusp6 (dual specificity phosphatase 6): (TS23, RNA in situ) PMID:21267068
- Ednrb (endothelin receptor type B): (TS23, RNA in situ) PMID:21267068
- Gpx7 (glutathione peroxidase 7): (TS23, RNA in situ) PMID:21267068
- Hacd1 (3-hydroxyacyl-CoA dehydratase 1): (TS23, RNA in situ) PMID:10644438
- Hgf (hepatocyte growth factor): (TS24, immunohistochemistry) PMID:11836782; (TS22, immunohistochemistry) PMID:11836782
- Kit (Kit proto-oncogene receptor tyrosine kinase): (TS22, RNA in situ) PMID:1699718
- Klf16 (Kruppel-like transcription factor 16): (TS24, RNA in situ) PMID:11744383
- Krtap13-20 (keratin associated protein 13-20): (TS23, RNA in situ) PMID:21267068
- Macf1 (microtubule-actin crosslinking factor 1): (TS22, RNA in situ) PMID:10601340
- Met (met proto-oncogene, receptor tyrosine kinase): (TS22, immunohistochemistry) PMID:11836782; (TS24, immunohistochemistry) PMID:11836782
- Mmp11 (matrix metallopeptidase 11): (TS22, RNA in situ) PMID:9108368
- Mmp17 (matrix metallopeptidase 17): (TS22, knock-in reporter) PMID:28926609
- Mospd1 (motile sperm domain containing 1): (TS23, RNA in situ) PMID:21267068
- Myh1 (myosin, heavy polypeptide 1, skeletal muscle, adult): (TS26, immunohistochemistry) PMID:17584907; (TS23, immunohistochemistry) PMID:17584907
- Myh2 (myosin, heavy polypeptide 2, skeletal muscle, adult): (TS23, immunohistochemistry) PMID:17584907; (TS26, immunohistochemistry) PMID:17584907
- Pole2 (polymerase (DNA directed), epsilon 2 (p59 subunit)): (TS23, RNA in situ) PMID:21267068
- Pygm (muscle glycogen phosphorylase): (TS23, RNA in situ) PMID:21267068
- Rapgef5 (Rap guanine nucleotide exchange factor (GEF) 5): (TS23, RNA in situ) PMID:31163262; (TS24, RNA in situ) PMID:31163262
- Rtl3 (retrotransposon Gag like 3): (TS23, RNA in situ) PMID:21267068
- Serpine2 (serine (or cysteine) peptidase inhibitor, clade E, member 2): (TS22, immunohistochemistry) PMID:8306878
- Timp2 (tissue inhibitor of metalloproteinase 2): (TS22, RNA in situ) PMID:9108368
- Timp3 (tissue inhibitor of metalloproteinase 3): (TS22, RNA in situ) PMID:9108368; (TS21, RNA in situ) PMID:9108368
- Tmem14c (transmembrane protein 14C): (TS23, RNA in situ) PMID:21267068
- Vim (vimentin): (TS27, immunohistochemistry) PMID:28887018
- Wrnip1 (Werner helicase interacting protein 1): (TS23, RNA in situ) PMID:21267068

Further genes annotated to more specific terms (2):
- Chrnd (cholinergic receptor, nicotinic, delta polypeptide)
- Prkd3 (protein kinase D3)
